Organism: Homo sapiens
Source: DGIdb

Targets (110):
- TLR4 (toll like receptor 4): PharmGKB
- HSD17B10 (hydroxysteroid 17-beta dehydrogenase 10): DTC
- ATP5F1E (ATP synthase F1 subunit epsilon): PharmGKB
- CYP2D6 (cytochrome P450 family 2 subfamily D member 6 (gene/pseudogene)): DTC
- E2F1 (E2F transcription factor 1): NCI
- CDK9 (cyclin dependent kinase 9): PharmGKB
- MPHOSPH8 (M-phase phosphoprotein 8): DTC
- SLC28A3 (solute carrier family 28 member 3): PharmGKB
- POLI (DNA polymerase iota): DTC
- AHRR (aryl hydrocarbon receptor repressor): PharmGKB
- BIRC5 (baculoviral IAP repeat containing 5): NCI, PharmGKB
- CYP2C19 (cytochrome P450 family 2 subfamily C member 19): DTC
- FCGR3B (Fc gamma receptor IIIb): NCI
- NCOA3 (nuclear receptor coactivator 3): DTC
- CYP3A4 (cytochrome P450 family 3 subfamily A member 4): DTC
- TYMS (thymidylate synthetase): CIViC
- SLC16A7 (solute carrier family 16 member 7): PharmGKB
- ALOX5 (arachidonate 5-lipoxygenase): NCI
- BCOR (BCL6 corepressor): PharmGKB
- KCNA1 (potassium voltage-gated channel subfamily A member 1): NCI
- GSK3B (glycogen synthase kinase 3 beta): PharmGKB
- EHMT2 (euchromatic histone lysine methyltransferase 2): DTC
- HLA-E (major histocompatibility complex, class I, E): PharmGKB
- CYP2B6 (cytochrome P450 family 2 subfamily B member 6): PharmGKB
- SLC46A1 (solute carrier family 46 member 1): GuideToPharmacology, PharmGKB, TTD
- ALK (ALK receptor tyrosine kinase): JAX-CKB
- SLAMF1 (signaling lymphocytic activation molecule family member 1): NCI
- SLC22A11 (solute carrier family 22 member 11): PharmGKB
- SLCO1B1 (solute carrier organic anion transporter family member 1B1): CIViC
- IL1RN (interleukin 1 receptor antagonist): NCI
- ERCC2 (ERCC excision repair 2, TFIIH core complex helicase subunit): PharmGKB
- POLB (DNA polymerase beta): DTC
- ADA (adenosine deaminase): NCI
- KLRD1 (killer cell lectin like receptor D1): PharmGKB
- HSPB2 (heat shock protein family B (small) member 2): NCI
- CYP2C9 (cytochrome P450 family 2 subfamily C member 9): DTC
- COL18A1 (collagen type XVIII alpha 1 chain): PharmGKB
- SLC22A8 (solute carrier family 22 member 8): PharmGKB
- BAX (BCL2 associated X, apoptosis regulator): NCI
- CPT1A (carnitine palmitoyltransferase 1A): PharmGKB
- RBMS3 (RNA binding motif single stranded interacting protein 3): PharmGKB
- GLS (glutaminase): NCI
- BMP7 (bone morphogenetic protein 7): PharmGKB
- ENOSF1 (enolase superfamily member 1): PharmGKB
- HLA-C (major histocompatibility complex, class I, C): PharmGKB
- KLC3 (kinesin light chain 3): PharmGKB
- NFE2L2 (NFE2 like bZIP transcription factor 2): DTC
- FGF14 (fibroblast growth factor 14): PharmGKB
- IMPDH1 (inosine monophosphate dehydrogenase 1): PharmGKB
- ATIC (5-aminoimidazole-4-carboxamide ribonucleotide formyltransferase/IMP cyclohydrolase): NCI
- PFDN4 (prefoldin subunit 4): PharmGKB
- IDH1 (isocitrate dehydrogenase (NADP(+)) 1): DTC
- ABCC4 (ATP binding cassette subfamily C member 4 (PEL blood group)): NCI
- NOS3 (nitric oxide synthase 3): PharmGKB
- FOLR1 (folate receptor alpha): PharmGKB
- IL2 (interleukin 2): NCI
- CYP1A2 (cytochrome P450 family 1 subfamily A member 2): DTC
- FOXP3 (forkhead box P3): PharmGKB
- MIR3117 (microRNA 3117): PharmGKB
- NFATC2 (nuclear factor of activated T cells 2): PharmGKB
- DOK5 (docking protein 5): PharmGKB
- GSTM1 (glutathione S-transferase mu 1): NCI
- HGF (hepatocyte growth factor): NCI
- FOLH1 (folate hydrolase 1): NCI, PharmGKB
- NTRK3 (neurotrophic receptor tyrosine kinase 3): CIViC
- CDKN1B (cyclin dependent kinase inhibitor 1B): NCI
- NTRK1 (neurotrophic receptor tyrosine kinase 1): NCI
- SULT2A1 (sulfotransferase family 2A member 1): NCI
- SPECC1L (sperm antigen with calponin homology and coiled-coil domains 1 like): PharmGKB
- ENG (endoglin): PharmGKB
- NFATC1 (nuclear factor of activated T cells 1): PharmGKB
- TARDBP (TAR DNA binding protein): DTC
- FGFR4 (fibroblast growth factor receptor 4): PharmGKB
- NALCN (sodium leak channel, non-selective): PharmGKB
- SLC22A9 (solute carrier family 22 member 9): PharmGKB
- IGHMBP2 (immunoglobulin mu DNA binding protein 2): PharmGKB
- TAT (tyrosine aminotransferase): NCI
- NOP2 (NOP2 nucleolar protein): NCI
- TNFAIP3 (TNF alpha induced protein 3): PharmGKB
- AFP (alpha fetoprotein): NCI
- SLC29A1 (solute carrier family 29 member 1 (Augustine blood group)): PharmGKB
- MIR4268 (microRNA 4268): PharmGKB
- NR3C1 (nuclear receptor subfamily 3 group C member 1): NCI
- CCND1 (cyclin D1): NCI
- S100A8 (S100 calcium binding protein A8): NCI
- TP53 (tumor protein p53): CIViC, DTC
- POLH (DNA polymerase eta): DTC
- KIR2DS4 (killer cell immunoglobulin like receptor, two Ig domains and short cytoplasmic tail 4 (gene/pseudogene)): PharmGKB
- PPARG (peroxisome proliferator activated receptor gamma): DTC
- GSTT1 (glutathione S-transferase theta 1): PharmGKB
- IKZF1 (IKAROS family zinc finger 1): CIViC
- DHFR (dihydrofolate reductase): inhibitor; ChEMBL, GuideToPharmacology, NCI, TdgClinicalTrial
- APEX1 (apurinic/apyrimidinic endodeoxyribonuclease 1): DTC
- SOD2 (superoxide dismutase 2): PharmGKB
- S100A12 (S100 calcium binding protein A12): NCI
- GATA3 (GATA binding protein 3): PharmGKB
- CDH2 (cadherin 2): PharmGKB
- NR1I2 (nuclear receptor subfamily 1 group I member 2): PharmGKB
- PYGL (glycogen phosphorylase L): PharmGKB
- ICAM3 (intercellular adhesion molecule 3): NCI
- FTCDNL1 (formiminotransferase cyclodeaminase N-terminal like): PharmGKB
- PNPLA3 (patatin like domain 3, 1-acylglycerol-3-phosphate O-acyltransferase): PharmGKB
- VDR (vitamin D receptor): DTC
- FLT3 (fms related receptor tyrosine kinase 3): JAX-CKB
- SLC19A1 (solute carrier family 19 member 1): inhibitor; GuideToPharmacology, TTD
- ATF5 (activating transcription factor 5): PharmGKB
- TPM3 (tropomyosin 3): NCI
- LINC00251 (long independently transcribed non-coding RNA 251): PharmGKB
- MSH3 (mutS homolog 3): PharmGKB
- NQO1 (NAD(P)H quinone dehydrogenase 1): PharmGKB

Compound: METHOTREXATE
